# 3-isopropylmalate dehydrogenase activity

Organism: Arabidopsis thaliana
Source: Gene Ontology annotations
Aspect: molecular function
Evidence codes: EXP inferred from experiment; IBA biological aspect of ancestor; IDA direct assay; IEA electronic annotation; IMP mutant phenotype

Catalysis of the reaction: (2R,3S)-3-isopropylmalate + NAD+ = 4-methyl-2-oxopentanoate + CO2 + NADH.

Genes annotated directly (4):
- AT1G80555 (Isocitrate/isopropylmalate dehydrogenase family protein): enables, IEA
- IMD1 (isopropylmalate dehydrogenase 1): enables, IDA PMID:15849421; EXP PMID:19674406; IDA PMID:20840499; IMP PMID:20840499; 3 more
- IMD2 (isopropylmalate dehydrogenase 2): enables, IDA PMID:15849421; IDA PMID:20840499; IMP PMID:20840499; IMP PMID:21697089; 3 more
- IMD3 (isopropylmalate dehydrogenase 3): enables, IDA PMID:15849421; IDA PMID:20840499; IMP PMID:21697089; IEA; 1 more

Identifier: GO:0003862
Parent terms: is a oxidoreductase activity, acting on the CH-OH group of donors, NAD or NADP as acceptor
